Set: dorsal-rectal ganglion neuron(WBbt:0005801)
Species: Caenorhabditis elegans
Database: WormEnrichr library Anatomic Associations WormBase 2018
Set type: genes associated with an anatomical structure

Genes (77):
inx-11, unc-46, unc-17, seb-3, inx-13, ari-1.1, ntc-1, ace-3, unc-3, snt-1, inx-17, cho-1, lin-11, unc-62, pkc-2, ace-4, inx-7, lgc-58, ceh-14, inx-10, sqr-1, lgc-35, srab-4, unc-25, flp-10,
unc-7, sem-4, eat-4, inx-9, inx-3, fax-1, dop-5, ser-2, zig-5, egl-36, paqr-2, riok-1, che-7, hlh-2, frpr-4, ace-2, ten-1, unc-47, kal-1, acr-2, glr-1, sng-1, nlp-12, twk-16, glr-2,
ceh-63, gpa-14, lim-6, unc-2, hlh-14, egl-6, egl-5, frpr-18, egl-4, alr-1, inx-18, unc-103, unc-36, kgb-1, dbl-1, dkf-1, unc-9, rskd-1, trp-4, cam-1, gly-2, flp-11, inx-5, snf-11, dop-1,
nhr-67, acr-15
